Structure: spinal cord brachial region
Species: Mus musculus
Database: Alliance of Genome Resources curated wild-type expression
Identifier: EMAPA:38263
Parent terms: is a spinal cord region
Aspect: anatomical structure

Genes expressed here (73):
- Aldh1a2 (aldehyde dehydrogenase family 1, subfamily A2): (TS20, immunohistochemistry) PMID:27568519; (TS23, RNA in situ) PMID:10864957
- Arhgap36 (Rho GTPase activating protein 36): (TS20, RNA in situ) PMID:27568519
- Bcl11b (B cell leukemia/lymphoma 11B): (TS21, immunohistochemistry) PMID:40108406
- Cdh10 (cadherin 10): (TS20, RNA in situ) PMID:27568519
- Cdh11 (cadherin 11): (TS20, RNA in situ) PMID:27568519
- Cdh13 (cadherin 13): (TS20, RNA in situ) PMID:27568519
- Cdh20 (cadherin 20): (TS20, RNA in situ) PMID:27568519
- Cdh22 (cadherin 22): (TS20, RNA in situ) PMID:27568519
- Cdh6 (cadherin 6): (TS20, RNA in situ) PMID:27568519
- Cdh7 (cadherin 7, type 2): (TS20, RNA in situ) PMID:27568519
- Cdh8 (cadherin 8): (TS20, RNA in situ) PMID:27568519
- Cdh9 (cadherin 9): (TS20, RNA in situ) PMID:27568519
- Cdkn1a (cyclin dependent kinase inhibitor 1A): (TS20, RNA in situ) PMID:27568519
- Cpne5 (copine V): (TS20, RNA in situ) PMID:27568519
- Dkk3 (dickkopf WNT signaling pathway inhibitor 3): (TS20, RNA in situ) PMID:27568519
- Ebf2 (early B cell factor 2): (TS20, RNA in situ) PMID:27568519
- Efnb2 (ephrin B2): (TS20, RNA in situ) PMID:27568519
- Epha3 (Eph receptor A3): (TS20, RNA in situ) PMID:27568519
- Epha4 (Eph receptor A4): (TS20, RNA in situ) PMID:27568519; (TS23, RNA in situ) PMID:10864957
- Epha5 (Eph receptor A5): (TS20, RNA in situ) PMID:27568519
- Etv4 (ets variant 4): (TS21, RNA in situ) PMID:40108406; (TS21, RNA in situ) PMID:15869472; 4 more
- Ezr (ezrin): (TS20, RNA in situ) PMID:27568519
- Foxp1 (forkhead box P1): (TS20, immunohistochemistry) PMID:27568519; (TS21, immunohistochemistry) PMID:41053290; 1 more
- Gfra1 (glial cell line derived neurotrophic factor family receptor alpha 1): (TS21, RNA in situ) PMID:10864957
- Gfra2 (glial cell line derived neurotrophic factor family receptor alpha 2): (TS21, RNA in situ) PMID:10864957
- Hlf (HLF transcription factor, PAR bZIP family): (TS20, RNA in situ) PMID:27568519
- Hoxa5 (homeobox A5): (TS20, immunohistochemistry) PMID:27568519
- Hoxc6 (homeobox C6): (TS20, immunohistochemistry) PMID:27568519
- Hoxc8 (homeobox C8): (TS20, immunohistochemistry) PMID:27568519
- Isl1 (ISL1 transcription factor, LIM/homeodomain): (TS20, immunohistochemistry) PMID:27568519; (TS21, immunohistochemistry) PMID:40108406; 4 more
- Isl2 (insulin related protein 2 (islet 2)): (TS20, immunohistochemistry) PMID:27568519
- Ldb2 (LIM domain binding 2): (TS20, RNA in situ) PMID:27568519
- Lhx1 (LIM homeobox protein 1): (TS20, immunohistochemistry) PMID:27568519; (TS21, immunohistochemistry) PMID:41053290; 1 more
- Lhx3 (LIM homeobox protein 3): (TS20, immunohistochemistry) PMID:27568519; (TS21, immunohistochemistry) PMID:40108406
- Lifr (LIF receptor alpha): (TS20, RNA in situ) PMID:9454853; (TS20, RNA in situ) PMID:27568519
- Lypd1 (Ly6/Plaur domain containing 1): (TS20, RNA in situ) PMID:16236524
- Mecom (MDS1 and EVI1 complex locus): (TS20, immunohistochemistry) PMID:27568519; (TS20, RNA in situ) PMID:27568519
- Megf11 (multiple EGF-like-domains 11): (TS20, RNA in situ) PMID:27568519
- Mnx1 (motor neuron and pancreas homeobox 1): (TS20, immunohistochemistry) PMID:27568519
- Nkx6-1 (NK6 homeobox 1): (TS20, immunohistochemistry) PMID:27568519
- Nkx6-2 (NK6 homeobox 2): (TS20, immunohistochemistry) PMID:27568519
- Nr2f2 (nuclear receptor subfamily 2, group F, member 2): (TS21, immunohistochemistry) PMID:40108406; (TS21, RNA in situ) PMID:40108406
- Nrp1 (neuropilin 1): (TS21, RNA in situ) PMID:15869472
- Nrp2 (neuropilin 2): (TS21, RNA in situ) PMID:15869472
- Olig2 (oligodendrocyte transcription factor 2): (TS20, immunohistochemistry) PMID:27568519
- Pax6 (paired box 6): (TS20, immunohistochemistry) PMID:27568519
- Pbx1 (pre B cell leukemia homeobox 1): (TS20, immunohistochemistry) PMID:27568519
- Pbx3 (pre B cell leukemia homeobox 3): (TS20, immunohistochemistry) PMID:27568519
- Plxna1 (plexin A1): (TS21, RNA in situ) PMID:15869472
- Plxna2 (plexin A2): (TS21, RNA in situ) PMID:15869472
- Plxna3 (plexin A3): (TS21, RNA in situ) PMID:15869472
- Plxna4 (plexin A4): (TS21, RNA in situ) PMID:15869472
- Pou3f1 (POU domain, class 3, transcription factor 1): (TS21, RNA in situ) PMID:40108406; (TS20, immunohistochemistry) PMID:27568519
- Ret (ret proto-oncogene): (TS23, RNA in situ) PMID:10864957; (TS21, RNA in situ) PMID:15869472; 2 more
- Satb2 (special AT-rich sequence binding protein 2): (TS21, RNA in situ) PMID:40108406; (TS21, immunohistochemistry) PMID:40108406
- Sema3a (sema domain, immunoglobulin domain (Ig), short basic domain, secreted, (semaphorin) 3A): (TS20, RNA in situ) PMID:15869472; (TS21, RNA in situ) PMID:15869472
- Sema3b (sema domain, immunoglobulin domain (Ig), short basic domain, secreted, (semaphorin) 3B): (TS21, RNA in situ) PMID:15869472
- Sema3c (sema domain, immunoglobulin domain (Ig), short basic domain, secreted, (semaphorin) 3C): (TS21, RNA in situ) PMID:15869472; (TS20, RNA in situ) PMID:15869472
- Sema3d (sema domain, immunoglobulin domain (Ig), short basic domain, secreted, (semaphorin) 3D): (TS21, RNA in situ) PMID:15869472
- Sema3e (sema domain, immunoglobulin domain (Ig), short basic domain, secreted, (semaphorin) 3E): (TS20, RNA in situ) PMID:15869472; (TS21, RNA in situ) PMID:15869472
- Sema3f (sema domain, immunoglobulin domain (Ig), short basic domain, secreted, (semaphorin) 3F): (TS21, RNA in situ) PMID:15869472
- Sema4b (sema domain, immunoglobulin domain (Ig), transmembrane domain (TM) and short cytoplasmic domain, (semaphorin) 4B): (TS21, RNA in situ) PMID:15869472
- Sema4d (sema domain, immunoglobulin domain (Ig), transmembrane domain (TM) and short cytoplasmic domain, (semaphorin) 4D): (TS21, RNA in situ) PMID:15869472
- Sema4f (sema domain, immunoglobulin domain (Ig), TM domain, and short cytoplasmic domain): (TS20, RNA in situ) PMID:15869472; (TS21, RNA in situ) PMID:15869472
- Sema5a (sema domain, seven thrombospondin repeats (type 1 and type 1-like), transmembrane domain (TM) and short cytoplasmic domain, (semaphorin) 5A): (TS20, RNA in situ) PMID:15869472; (TS21, RNA in situ) PMID:15869472
- Sema6a (sema domain, transmembrane domain (TM), and cytoplasmic domain, (semaphorin) 6A): (TS21, RNA in situ) PMID:15869472
- Sema6c (sema domain, transmembrane domain (TM), and cytoplasmic domain, (semaphorin) 6C): (TS21, RNA in situ) PMID:15869472
- Sema7a (sema domain, immunoglobulin domain (Ig), and GPI membrane anchor, (semaphorin) 7A): (TS21, RNA in situ) PMID:15869472
- Sertm2 (serine rich and transmembrane domain containing 2): (TS21, RNA in situ) PMID:40108406; (TS28, RNA in situ) PMID:40108406
- Slc18a3 (solute carrier family 18 (vesicular monoamine), member 3): (TS20, RNA in situ) PMID:27568519
- Sox5 (SRY (sex determining region Y)-box 5): (TS20, immunohistochemistry) PMID:27568519
- Tmtc1 (transmembrane and tetratricopeptide repeat containing 1): (TS20, RNA in situ) PMID:27568519
- Unc5c (unc-5 netrin receptor C): (TS20, RNA in situ) PMID:27568519
